# Purkinje layer interneuron_3 (PLI_3), Cerebellum

Organism: Mus musculus
Source: CellMarker 2.0
Tissue: Cerebellum
Condition: normal

Marker genes (2):
- Edil3 (EGF-like repeats and discoidin I-like domains 3): experiment (PMID 34616064)
- Htr2a (5-hydroxytryptamine (serotonin) receptor 2A): experiment (PMID 34616064)

Papers: A transcriptomic atlas of mouse cerebellar cortex comprehensively defines cell types. Nature 2021 (PMID 34616064)
